Organism: Homo sapiens
Source: Probes & Drugs

Targets (10):
- GAA (alpha glucosidase): biochemical pActivity 4.3
- MAPK1 (mitogen-activated protein kinase 1): biochemical pActivity 5.0
- MAPT (microtubule associated protein tau): biochemical pActivity 4.4
- LMNA (lamin A/C): biochemical pActivity 4.45
- FTL (ferritin light chain): biochemical pActivity 4.53
- FFP: biochemical pActivity 4.53
- RORC (RAR related orphan receptor C): biochemical pActivity 4.7
- TSHR (thyroid stimulating hormone receptor): biochemical pActivity 4.5
- PDE4A (phosphodiesterase 4A): biochemical pActivity 5.08
- HTT (huntingtin): biochemical pActivity 6.7

Compound: ML030 Analog
